PROPOFOL
Homo sapiens, Enrichr library DGIdb Drug Targets 2024

Set type: protein targets of a drug or compound
Resource: https://dgidb.org/

Genes (27):
- NOS1 (nitric oxide synthase 1)
- GABRA2 (gamma-aminobutyric acid type A receptor subunit alpha2)
- GABRB3 (gamma-aminobutyric acid type A receptor subunit beta3)
- GABRP (gamma-aminobutyric acid type A receptor subunit pi)
- KCNH2 (potassium voltage-gated channel subfamily H member 2)
- UGT1A9 (UDP glucuronosyltransferase family 1 member A9)
- GABRG3 (gamma-aminobutyric acid type A receptor subunit gamma3)
- GABRB2 (gamma-aminobutyric acid type A receptor subunit beta2)
- SCN2A (sodium voltage-gated channel alpha subunit 2)
- GABRE (gamma-aminobutyric acid type A receptor subunit epsilon)
- GABRG1 (gamma-aminobutyric acid type A receptor subunit gamma1)
- GABRA1 (gamma-aminobutyric acid type A receptor subunit alpha1)
- SCN9A (sodium voltage-gated channel alpha subunit 9)
- APP (amyloid beta precursor protein)
- SCN4A (sodium voltage-gated channel alpha subunit 4)
- GABRA3 (gamma-aminobutyric acid type A receptor subunit alpha3)
- GABRA6 (gamma-aminobutyric acid type A receptor subunit alpha6)
- NOS2 (nitric oxide synthase 2)
- TRPV1 (transient receptor potential cation channel subfamily V member 1)
- GABRA5 (gamma-aminobutyric acid type A receptor subunit alpha5)
- GABRA4 (gamma-aminobutyric acid type A receptor subunit alpha4)
- DRD2 (dopamine receptor D2)
- GABRQ (gamma-aminobutyric acid type A receptor subunit theta)
- GABRG2 (gamma-aminobutyric acid type A receptor subunit gamma2)
- GABRB1 (gamma-aminobutyric acid type A receptor subunit beta1)
- CYP2C9 (cytochrome P450 family 2 subfamily C member 9)
- GABRD (gamma-aminobutyric acid type A receptor subunit delta)
